Organism: Schizosaccharomyces pombe
Source: Gene Ontology annotations
Aspect: molecular function
Evidence codes: IEA electronic annotation

Genes annotated directly (1):
- wee1 (protein kinase Wee1): enables, IEA

GO term: non-membrane spanning protein tyrosine kinase activity
Catalysis of the reaction: ATP + protein L-tyrosine = ADP + protein L-tyrosine phosphate by a non-membrane spanning protein.
Identifier: GO:0004715
Parent terms: is a protein tyrosine kinase activity
